# L-methionine cycle

Organism: Canis lupus familiaris
Source: Gene Ontology annotations
Aspect: biological process
Evidence codes: IBA biological aspect of ancestor; IEA electronic annotation

A cyclic series of interconversions involving S-adenosyl-L-homocysteine, L-homocysteine, L-methionine and S-adenosyl-L-methionine (SAM). Couples utilization of the methyl group of SAM with recycling of the homocysteinyl group and regeneration of L-methionine.

Genes annotated directly (8):
- A0A8I3NL75: involved in, IBA; IEA
- ADI1 (acireductone dioxygenase 1): involved in, IEA; IBA
- AHCY (adenosylhomocysteinase): involved in, IBA; IEA
- AHCYL1 (adenosylhomocysteinase like 1): involved in, IEA
- AHCYL2 (adenosylhomocysteinase like 2): involved in, IEA
- APIP (APAF1 interacting protein): involved in, IEA; IBA
- ENOPH1 (enolase-phosphatase 1): involved in, IEA
- MRI1 (methylthioribose-1-phosphate isomerase 1): involved in, IBA; IEA

Identifier: GO:0033353
Synonyms: activated methyl cycle; S-adenosylmethionine cycle; SAM cycle
Parent terms: is a L-methionine metabolic process; is a modified amino acid metabolic process; is a purine ribonucleoside metabolic process; is a S-adenosylmethionine metabolic process; is a homocysteine metabolic process
